# globoside biosynthetic process via lactosylceramide (GO:0010707)

Organism: Mus musculus
Source: miEAA, GO Annotations indirect mature

microRNAs (11):
- mmu-miR-369-3p
- mmu-miR-200c-3p
- mmu-miR-200b-3p
- mmu-miR-201-5p
- mmu-miR-1952
- mmu-miR-3059-5p
- mmu-miR-211-5p
- mmu-miR-1930-5p
- mmu-miR-204-5p
- mmu-miR-343
- mmu-miR-429-3p
